positive regulation of cell proliferation involved in heart morphogenesis
Homo sapiens, miEAA, miRPathDB GO Biological process mature

microRNAs (4):
hsa-miR-101-3p, hsa-miR-145-5p, hsa-miR-18a-5p, hsa-miR-199a-5p
